Organism: Pseudomonas aeruginosa PAO1
Source: Gene Ontology annotations
Aspect: molecular function
Evidence codes: IBA biological aspect of ancestor; IEA electronic annotation

Genes annotated directly (3):
- hemK (methyl transferase): enables, IBA; IEA
- PA1678 (50S ribosomal protein L3 glutamine methyltransferase): enables, IEA; IBA
- PA2179 (hypothetical protein): enables, IBA

GO term: protein-glutamine N-methyltransferase activity
Catalysis of the reaction: L-glutaminyl-[protein] + S-adenosyl-L-methionine = N(5)-methyl-L-glutaminyl-[protein] + S-adenosyl-L-homocysteine + H+.
Identifier: GO:0036009
Synonyms: protein glutamine N-methylase activity; protein glutamine N-methyltransferase activity
Parent terms: is a N-methyltransferase activity; is a protein methyltransferase activity; is a S-adenosylmethionine-dependent methyltransferase activity
Child terms with annotated genes: peptide chain release factor N(5)-glutamine methyltransferase activity (1)
